Jensen DISEASES
Organism: Homo sapiens
Source: Enrichr
Each entry lists genes associated with a disease.

## Erythema multiforme
Genes: ATP6V1G2, BCL11A, POLR3G, HLA-A, POU5F1, MUC21, PSORS1C1, CCHCR1

## Erythrokeratodermia variabilis
Genes: GJB1, GJA1, GJB2, GJA4, ELOVL4, GJB6, LORICRIN

## Erythromelalgia
Genes: EIF4ENIF1, XK, SCN11A, SCN4B, DPM1, JAK2

## Erythropoietic protoporphyria
Genes: FECH, ALAS2, HMBS, UROS, PCBD1, SLC25A37

## Esophageal carcinoma
Genes: SMAD4, PIK3CA, CTNNB1, KRAS, EGFR, NFE2L2, TP53

## Esophagitis
Genes: ERICH5, SNTB1, TSLP, SHROOM3, DSG1, STAT6, WDR36

## Ewing sarcoma
Genes: FUS, ERG, ETV1, EWSR1, ETV4, FLI1

## Exfoliation syndrome
Genes: CCDC167, LOXL1-AS1, CNTNAP2, TMEM9, TBC1D21, MGST1

## Exhibitionism
Genes: SLC4A8, PNP, MAOA, ABCB6, SLC4A4

## Exotropia
Genes: PLAAT3, PHOX2A, EIF4ENIF1, CTU2, PRELID1, AMTN, PHOX2B

## Extratemporal epilepsy
Genes: WNT10A, PIR, MYRF, EDAR, EXT1

## Eye disease
Genes: ABCC4, PLA2G12A, MC4R, RREB1, MBP, SOD2, POU5F1B

## Fabry disease
Genes: MANBA, HEXA, LAMP2, GAA, NAGA, ETFA, GLA, GRINA

## Factor V deficiency
Genes: F7, MCFD2, COX5A, F2, F3, SERPINA5

## Factor XIII deficiency
Genes: CPB2, VWF, SERPINF2, F13A1, F2, F3

## Factor X deficiency
Genes: F7, F9, F10, F3, SNORA54

## Familial encephalopathy with neuroserpin inclusion bodies
Genes: SERPINC1, OS9, AMFR, UBE2G2, DNAJB9, SERPINB7

## Farber lipogranulomatosis
Genes: ACER3, ACER2, ACER1, ASAH2, PSAP, RBM14, CERS1

## Favism
Genes: GPX5, HP, GPX6, ACP1, FARSA, DECR1, CLIC1

## Felty's syndrome
Genes: C4B, CSF3, CSF2, B3GAT1, CD40LG, C4A

## Fetal alcohol spectrum disorder
Genes: DIO3, SGMS2, SV2C, ADH6, PVALB

## Fibrochondrogenesis
Genes: WWTR1, CD96, COL9A2, RGS10, SOX9

## Focal dermal hypoplasia
Genes: PORCN, WNT3A, OFD1, MSL3, HCCS, WLS, MSL2, TP63

## Focal segmental glomerulosclerosis
Genes: MYO1E, CRB2, INF2, KIRREL1, CLCF1, PLCE1, OTOG, SMPDL3B

## Follicular adenoma
Genes: GPR155, LGALS3, CITED1, KRT19, HSA-MIR-181C-3P, SMIM19, IPCEF1, CSNK1G2

## Food allergy
Genes: CSN1S1, CSN2, PPIC, FAIM, ADGRG6

## Frasier syndrome
Genes: WT1, ZNF274, NPHS2, SRY, CMIP, LHX9

## Frontal lobe epilepsy
Genes: CHRNB3, CHRNA3, CHRNB4, CHRNA6, CHRNA5, TLNRD1, MESD

## Frozen shoulder
Genes: PARPBP, MTNR1A, LHB, MRAP, LAMA1, ASIC3

## Fungal meningitis
Genes: DMXL1, ISYNA1, AGPS, PIGK, GPR180

## Funisitis
Genes: CRP, MMP8, CXCL8, SERPINH1, SPTB, TRIM67, PNLIP

## Fusariosis
Genes: NANS, POLR2B, TEF, PPP6R2, KLK11

## Galloway-Mowat syndrome
Genes: ZNF592, NPHS2, LAMA5, PTPRO, ITGA3, WDR73, LAMB2, SYNPO

## Gamma chain deficiency
Genes: LMO2, FER, IL9, CHD9, BTK

## Ganglioneuroma
Genes: SLC13A4, SCML2, TGFBR3L, GALP, NUMBL

## Gastric lymphoma
Genes: BCL6, PGLS, PTPN21, ADAP2, MALT1

## Gastric outlet obstruction
Genes: ATP4A, SPAG7, GET1, GAST, ATP12A

## Gastric ulcer
Genes: HRH2, ADGRL1, GAST, DDX53, S100A8

## Gastrointestinal stromal tumor
Genes: PDGFRA, KIT, SDHD, BRAF, SDHB, SDHC

## Giant cell tumor
Genes: ATP6V1A, INTS13, GOLT1B, H3-3A, ZNF687

